Organism: Homo sapiens
Source: miEAA, GO Annotations indirect mature

microRNAs (41):
hsa-miR-520b-3p hsa-miR-93-5p hsa-miR-106a-5p hsa-miR-520c-3p hsa-miR-6084 hsa-miR-433-5p hsa-miR-1470 hsa-miR-30a-5p hsa-miR-106b-5p hsa-miR-3166 hsa-miR-526b-3p hsa-miR-4290 hsa-miR-520e-3p hsa-miR-6506-5p hsa-miR-302c-3p hsa-miR-520h hsa-miR-302d-3p hsa-miR-519d-3p hsa-miR-619-5p hsa-miR-5089-5p hsa-miR-8485 hsa-miR-186-3p hsa-miR-520d-3p hsa-miR-372-3p hsa-miR-5589-5p
hsa-miR-4731-5p hsa-miR-6807-5p hsa-miR-302a-3p hsa-miR-520a-3p hsa-miR-302b-3p hsa-miR-585-5p hsa-miR-150-5p hsa-miR-20b-5p hsa-miR-373-3p hsa-miR-621 hsa-miR-20a-5p hsa-miR-302e hsa-miR-520g-3p hsa-miR-1292-3p hsa-miR-512-3p hsa-miR-17-5p

microRNA set: regulation of protein localization to centrosome (GO:1904779)
